Organism: Homo sapiens
Source: Enrichr library Jensen DISEASES
Set type: genes associated with a disease
Resource: http://diseases.jensenlab.org/

Genes (12):
- CCK (cholecystokinin)
- DDX53 (DEAD-box helicase 53)
- GAST (gastrin)
- GRP (gastrin releasing peptide)
- HRH2 (histamine receptor H2)
- IL1RN (interleukin 1 receptor antagonist)
- INS (insulin)
- MLN (motilin)
- NTS (neurotensin)
- PPY (pancreatic polypeptide)
- S100A8 (S100 calcium binding protein A8)
- SCT (secretin)

Gene set: Duodenal ulcer
